Gene set: TG(20:4(5Z,8Z,11Z,14Z)/22:4(7Z,10Z,13Z,16Z)/22:6(4Z,7Z,10Z,13Z,16Z,19Z))
Species: Homo sapiens
Database: Harmonizome dataset HMDB Metabolites of Enzymes
Link: http://www.hmdb.ca/metabolites/HMDB54252
Set type: metabolite
Association: protein-metabolite associations by manual literature curation
Measurement: association by literature curation

Genes (34):
- APOA1 (apolipoprotein A1)
- APOA4 (apolipoprotein A4)
- APOA5 (apolipoprotein A5)
- APOB (apolipoprotein B)
- APOC3 (apolipoprotein C3)
- APOE (apolipoprotein E)
- CD36 (CD36 molecule (CD36 blood group))
- CEL (carboxyl ester lipase)
- CES1 (carboxylesterase 1)
- CETP (cholesteryl ester transfer protein)
- CPT1A (carnitine palmitoyltransferase 1A)
- CPT1B (carnitine palmitoyltransferase 1B)
- CPT2 (carnitine palmitoyltransferase 2)
- DGAT1 (diacylglycerol O-acyltransferase 1)
- DGAT2 (diacylglycerol O-acyltransferase 2)
- LIPA (lipase A, lysosomal acid type)
- LIPC (lipase C, hepatic type)
- LIPE (lipase E, hormone sensitive type)
- LIPF (lipase F, gastric type)
- LIPG (lipase G, endothelial type)
- LPL (lipoprotein lipase)
- MGLL (monoglyceride lipase)
- MOGAT1 (monoacylglycerol O-acyltransferase 1)
- MOGAT2 (monoacylglycerol O-acyltransferase 2)
- MOGAT3 (monoacylglycerol O-acyltransferase 3)
- MTTP (microsomal triglyceride transfer protein)
- P4HB (prolyl 4-hydroxylase subunit beta)
- PLB1 (phospholipase B1)
- PNLIP (pancreatic lipase)
- PNLIPRP1 (pancreatic lipase related protein 1)
- PNLIPRP2 (pancreatic lipase related protein 2 (gene/pseudogene))
- PNPLA3 (patatin like domain 3, 1-acylglycerol-3-phosphate O-acyltransferase)
- PNPLA4 (patatin like domain 4, phospholipase and triacylglycerol lipase)
- SLC27A1 (solute carrier family 27 member 1)
